Disease: agammaglobulinemia 6
Species: Xenopus tropicalis
Database: Alliance of Genome Resources disease annotations
Description: An agammaglobulinemia that has material basis in homozygous mutation in the CD79B gene on chromosome 17q23.
Identifier: DOID:0081138
Synonyms: Agammaglobulinemia 6, Autosomal Recessive; AGAMMAGLOBULINEMIA, AUTOSOMAL RECESSIVE, DUE TO CD79B DEFECT; AGM6
Parent terms: is a autosomal recessive disease; is a agammaglobulinemia
Evidence codes: IEA electronic annotation

Associated genes (1):
- cd79b (CD79b molecule): implicated via orthology, IEA based on CD79B (Hsa)
